Organism: Macaca mulatta
Source: Gene Ontology annotations
Aspect: cellular component
Evidence codes: IEA electronic annotation

Genes annotated directly: part of, IEA (9):
- CCDC120 (coiled-coil domain containing 120)
- CCDC61 (coiled-coil domain containing 61)
- CCDC68 (coiled-coil domain containing 68)
- CEP128 (centrosomal protein 128)
- CEP170 (centrosomal protein 170)
- CNTRL (centriolin)
- DCTN1 (dynactin subunit 1)
- KIF2A (kinesin family member 2A)
- NIN (ninein)

GO term: centriolar subdistal appendage
A protein complex which assembles on the mother centriole during cilium formation, adjacent and proximal to a centriolar distal appendage. In human, it contains ODF2, CNTRL, NIN, CCDC120c and CCDC68.
Identifier: GO:0120103
Synonyms: subdistal appendage of basal body; subdistal appendage of centriole; subdistal appendage of mother centriole
Parent terms: is a intracellular protein-containing complex; part of cilium
